cyclin-dependent protein serine/threonine kinase inhibitor activity
Sus scrofa, Gene Ontology annotations

Binds to and stops, prevents or reduces the activity of a cyclin-dependent protein serine/threonine kinase.

Identifier: GO:0004861
Synonyms: cyclin dependent protein kinase inhibitor activity
Parent terms: is a cyclin-dependent protein serine/threonine kinase regulator activity; is a protein serine/threonine kinase inhibitor activity
Aspect: molecular function
Evidence codes: IBA biological aspect of ancestor; IEA electronic annotation

Genes annotated directly (7):
- HEXIM2 (HEXIM P-TEFb complex subunit 2): enables, IEA; IBA
- CDKN2C (cyclin dependent kinase inhibitor 2C): enables, IBA; IEA
- CDKN1C (cyclin dependent kinase inhibitor 1C): enables, IEA; IBA
- CDKN2A (cyclin dependent kinase inhibitor 2A): enables, IBA; IEA
- INCA1 (inhibitor of CDK, cyclin A1 interacting protein 1): enables, IBA; IEA
- ANKRD42 (ankyrin repeat domain 42): enables, IBA
- HEXIM1 (HEXIM P-TEFb complex subunit 1): enables, IEA; IBA

Genes annotated directly: enables, IEA (5):
CDKN1A, CASP3, CDKN1B, KAT2B, CDKN2D
